Phenotype: decreased break-induced loss of heterozygosity
Species: Schizosaccharomyces pombe
Database: PomBase single-locus phenotype annotations
Description: A cell phenotype observed in the vegetative growth phase of the life cycle in which one of two different alleles of a gene is lost less frequently than normal after a double-strand break forms nearby.
Identifier: FYPO:0005451
Synonyms: decreased break-induced loss of heterozygosity during vegetative growth; reduced break-induced loss of heterozygosity
Parent terms: is a abnormal vegetative cell phenotype

Genes whose perturbation gives this phenotype (8):
- cdc27 (DNA polymerase delta subunit Cdc27): cdc27-D1 (partial_amino_acid_deletion, Not assayed or wild type, reporter gene assay) PMID:19798055
- lig4 (DNA repair ligase Lig4): lig4delta (deletion, reporter gene assay) PMID:17724078
- mre11 (Mre11 nuclease): mre11delta (deletion, reporter gene assay) PMID:17724078
- mus81 (Holliday junction resolvase subunit Mus81): mus81delta (deletion, reporter gene assay) PMID:17724078
- rad50 (DNA repair protein Rad50): rad50delta (deletion, reporter gene assay) PMID:17724078
- rad51 (RecA family recombinase RAD51): rad51delta (deletion, reporter gene assay) PMID:17724078
- rad54 (DNA repair protein): rad54delta (deletion, reporter gene assay) PMID:17724078
- rqh1 (RecQ type DNA helicase Rqh1): rqh1delta (deletion, reporter gene assay) PMID:19798055
